Disease: French Canadian Leigh disease
Species: Xenopus tropicalis
Database: Alliance of Genome Resources disease annotations
Description: A cytochrome-c oxidase deficiency disease characterized by metabolic and/or neurological crises, chronic hyperlactataemia, hypotonia, ataxia, mild facial dysmorphism, delayed development and development of lesions in the brainstem and basal ganglia that has material basis in homozygous or compound heterozygous mutations in LRPPRC on 2p21.
Identifier: DOID:0111180
Synonyms: CONGENITAL LACTIC ACIDOSIS, SAGUENAY-LAC-SAINT-JEAN TYPE; Cox deficiency, French Canadian type; COX deficiency, Saguenay Lac Saint Jean type; cytochrome c oxidase deficiency, French Canadian type; Leigh syndrome, French Canadian type; Leigh syndrome, Saguenay Lac Saint Jean type
Parent terms: is a Leigh disease
Evidence codes: IEA electronic annotation

Associated genes (1):
- lrpprc (leucine rich pentatricopeptide repeat containing): implicated via orthology, IEA based on LRPPRC (Hsa), Lrpprc2 (Dme), lrpprc (Dre)
